Organism: Homo sapiens
Source: Harmonizome dataset HMDB Metabolites of Enzymes
Set type: metabolite
Association: protein-metabolite associations by manual literature curation
Measurement: association by literature curation

Genes (34):
MOGAT1, CD36, CETP, APOE, APOA1, PLB1, LIPG, LIPF, LIPE, SLC27A1, APOB, DGAT1, PNLIP, CPT1B, LPL, PNLIPRP2, DGAT2, CPT2, MOGAT2, CPT1A, APOC3, PNPLA4, PNLIPRP1, APOA5, CEL,
MOGAT3, CES1, PNPLA3, MTTP, LIPA, APOA4, LIPC, P4HB, MGLL

Gene set: TG(16:0/14:1(9Z)/20:2n6)
Link: http://www.hmdb.ca/metabolites/HMDB44040
